FOXA3 (forkhead box A3) (part 2 of 3)
Homo sapiens, GTRD 20.06

Method: at least one ChIP-seq meta-cluster of the factor in the promoter, -1000 to +100 bp from the transcription start site

Bound genes, continued:
LMF2, DYRK1A, ENSG00000237655, ENSG00000274562, AF111167.1, NFYB, DCP2, OAF, SOCS3, ENSG00000268870, SEC24A, MAP2K2, RNU5E-1, ENSG00000244573, RPL32P27, MORF4L2, BRD3, ACVR1C, ENSG00000283219, HACL1, CNIH3, AL138899.1, TUT1, EXO1, CLDN14,
HEATR5B, TNNT2, AC025165.4, PIBF1, SNX31, RPL29, MIR6864, RPL23AP18, GALNT4, CACNG2, IL18R1, NACA4P, IFI27L2, HAMP, ETFDH, MCTS2, BARHL1, RAPGEF3, CD27-AS1, EID2, PCNX3, SCML4, FKBPL, SNX10-AS1, ZMIZ1,
TNPO1, CEP164, GPR6, EAPP, PARVB, TRIM33, SNHG33, RNU6-431P, LINC01409, SNX4, AP001178.1, ENSG00000259577, KHDRBS3, TBP, ALG1, SLC25A38, AGGF1, DOK6, GCAT, TDP2, PXYLP1, CYP2R1, AC108751.4, NKX6-3, AJUBA,
POLDIP2, FLAD1, DCTPP1, CMBL, TCEA2, ENSG00000260914, MIR4456, DMAP1, ARHGEF12, JMJD1C, PCYT1A, HNRNPUL2-BSCL2, ENSG00000228700, CUTALP, CNIH1, AASDH, NLRC5, MIR3131, ENSG00000233492, GFM2, CORO2A, MRPL16, AURKAIP1, ATXN7, EXOC4,
ZNF839, RAP1GDS1, ENSG00000273701, ENSG00000218175, LINC02863, H3C12, PAPSS1, HSD3B7, OTUB1, C11orf52, CDCA8, MGST1, ENSG00000279886, UBE2L3, AC025048.1, IGLV6-57, MANSC1, POC1A, GATA6, PLXDC1, ADK, METTL25, ZZEF1, LITATS1, NUGGC,
ENSG00000224616, AC114956.3, NUFIP2, ADRA1D, DRC3, PLSCR1, MED16, LSR, SFXN5, CARMIL2, TAF9B, MSANTD3, CENPT, RPS16, AC135178.4, AL135999.3, ENSG00000260420, ENSG00000280151, HS3ST2, ECHDC1, AL356310.1, ATG4B, TRADD, TFIP11-DT, MYO15A,
CSPP1, GALNT12, ALDH18A1, FBXO32, CEP97, DPP9, LRRK1, GLS2, BMPR2, FOXQ1, AC073842.2, WIPF2, ENSG00000272259, TMEM87A, ACBD3, ATP5MC2, SRP14-DT, ENSG00000233270, TXNIP, CEL, DRG1, PDE5A, FGL1, LAMB2, ENSG00000267001,
SNORD13, ACAP3, LMBR1, B4GALT6, PROX1, TMEM263, ATR, COL9A3, PPM1A, ENSG00000259171, YIPF7, AC015802.5, RBFOX2, ENSG00000238279, GPX1, NAMPT-AS1, H4C5, ENSG00000235200, TRIM56, RNU6-745P, DDX11-AS1, ENSG00000232946, DHX37, RUFY1, ENSG00000266929,
CHPT1, LSM11, SEMA6A-AS1, ENSG00000253959, DNM1P46, ENSG00000111850, GTF3C1, AGPAT3, AKR1C1, ZNF324, AP001160.3, TM9SF4, B4GALT4, QRICH1, DRC4, ANG, MCMBP, IPO11, FAM8A1, ATP2C1, NUP58, RAB21, ENSG00000259738, TMEM135, TTC12,
RNA5SP82, SH3RF1, CYP2E1, BUD31, ALDH1L1, AC073283.2, GNG4, MIR2113HG, CUL3, MCC, ANO8, MRRF, PCID2, SS18L1, CCDC121, MAP4K5, GRK4, PPP1R3E, DHX34, PKLR, NOS2, CEP350, ATF7IP2, TCIRG1, ZG16B,
NME1-NME2, DNAJC8, RNF187, TLE3, BMERB1, MAPK8, FSD1L, NFKBIB, PNP, HABP2, SNW1, SUFU, ELOC, STC2, ST20-MTHFS, GDAP1, CORO7, NCOA5, AC012615.4, MCM10, RPL6, ENSG00000259579, ENSG00000237525, TBC1D12, LACTBL1,
FAM47E-STBD1, EOLA1, PMM1, ENSG00000249600, GATC, PCBP1-AS1, GID4, SLC38A11, ITGA1, ALG1L9P, RRAGA, ENSG00000264860, ADCY10, XPO6, TRPC1, RND1, BMAL1, AC008592.2, HS3ST3B1, TNRC6C-AS1, HSPA8, TVP23B, RAB26, SAP30, TRMT1L,
ENSG00000258186, EIF2B1, ATP6V1G2-DDX39B, UTP23, GLIS2-AS1, CFHR4, PIGL, GFER, NIPAL1, KCNJ15, WDHD1, UBR1, SMIM13, EPN1, CFB, ENSG00000270775, AC027796.1, RBM48, ATF7-NPFF, CSGALNACT2, LRRC40, KALRN, CIDEC, SMARCD3, SATB2,
SRARP, MSH2, CRADD, RBM25, RNU6-384P, STAB1, ELOB, CERS2, ENSG00000258592, ENSG00000271616, TACO1, UNC13A, FP325332.1, NDUFAB1, PXK, NR1D1, COPA, TMEM91, GLRA1, RPL12, SLC7A6, RNU5F-1, HRGP1, CCDC106, UBE2V1,
AL160408.2, MEX3D, TMEM259, NOA1, DERL2, NUP107, VARS2, NPPA-AS1, DONSON, BECN1, PCSK1, PHF11, FAAP20, ENSG00000262583, AADAT, SNRNP25, USP22, TRAPPC12, UBL5, FBXL5, NXF1, ABCB4, ABCB7, MYDGF, UQCC5,
COPG2, ESPN, FAM114A1, TOB2, ZNF770, LHX3, AC074327.1, P4HA1, ENSG00000257839, RN7SKP193, ENSG00000272822, TANGO6, REV1, RNASE2, SCO1, ENSG00000231770, LINC02537, PGCKA1, HAVCR1, MAN1A2, ARHGEF18, FPR1, CACTIN, TRGV9, GNAT1,
AL049597.2, PCBP4, GTPBP4, PRAG1, LOC124903567, ROCK2, ENSG00000262660, LOC101927702, ZMYND8, NUF2, HMGA1, PRLR, ACBD7, PRKAB2, NDUFV2, COA5, LRWD1, AL353771.1, ARHGDIB, LINC00667, STUM, GAMT, ENSG00000261067, IL1R1, PPP2R5E,
KCNJ11, SERPINA7, UFC1, SDK2, PIK3IP1, MBLAC1, MRPS10, NDRG1, ENSG00000273066, COMMD5, EIF4EBP2, CHST15, CD99, RN7SKP197, EP300, PCNP, FKBP4, NFYC, RNF139, RBM18, HERC3, FBXO36, ENSG00000230647, HSPB9, CDC6,
TTYH2, IQSEC1, KBTBD4, CCDC150, ENSG00000276470, RAB18, MRPS18C, WIPI1, DUS1L, NDRG2, ABCD3, TIMM50, SNORA3A, CLMN, RXFP4, PEX19, LOC390332, ENSG00000156273, GPRC5C, MIR548H2, ZNF782, TRIM2, ZNF17, NEMP2-DT, ZNF608,
GRAMD1A, RNU11, MED17, PRKD3-DT, DLX2-DT, ENSG00000187534, DORIP1, RABGGTB, SLC38A2, FAM117B, LINC00189, BTG1, AC022364.1, SLCO2B1, PDS5A, IFRD1, XPOTP1, ENSG00000229947, FKBP1A, LIM2, AC007731.3, ADRA1A, PLPPR1, TSNARE1, HROB,
IKZF5, SH3GL1, ENSG00000176700, LOC112267969, KDM1A, RAB20, TMEM234, LOC102724877, GRHL1, ENSG00000270562, TYRO3, DHRS7, ELOVL7, ABCE1, KIF22, ENSG00000225640, POMZP3, BCAR3, AC127024.3, SWI5, PNPLA2, ZDHHC8, TATDN1, EXOC5, USP42,
DNAJC25, KYNU, PACS1, AC005225.2, GMNN, MRPL35, CSNK1G2, SOX6, NIBAN1, HMGN3, SSB, CHD1L, HYAL3, RN7SL356P, IER2, LINC02614, ZNF615, SETD5, PIK3C2B, RNF103-CHMP3, ENSG00000260526, UPF1, ZNF20, NDOR1, DRC8,
KDM3B, ADAM28, MYOM3, VEGFB, TOMM7, ATXN3, AC006064.1, KPNA6, LINC02615, SULT1E1, RPL11, ENSG00000105889, LOC105370777, PSMB4, TEF, ENTPD2, ANKEF1, PMS2CL, ENSG00000267084, MYL5, CAMKMT, EMG1, DENND10, CREB5, ZNF440,
AP1AR, PDIA4, SH3TC1, DNAI1, ENSG00000214900, CLK3, EFCAB13, ZDHHC3, VAC14, CLDN15, PLA2G4E-AS1, GPATCH11, ENSG00000255292, BLTP3B-DT, MRFAP1L2, FCHO2, GPCPD1, LRRC51, AC004825.2, NSMF, CAPN2, ATP6AP1, LARS2, LINC02166, FTO,
OGT, NDC80, ARL4D, NUDT8, EXT2, RBM15, TXNDC9, PTPN18, MTMR4, CSTPP1, SERPINA3, ANAPC4, CELSR1, AREL1, GIHCG, RNASEH1, BHLHE40, SNHG5, SOX12, CRYZL2P, RING1, RMI2, NOCT, SPTAN1, WASHC2FP,
PMPCA, RN7SL336P, CWC25, BIK, ZNF490, ENSG00000271855, ENSG00000234350, HACE1, TACR1-AS1, LOC112268136, IKZF3, PFKFB4, TOR1A, EIF3L, PSMD11, NPC2, S100P, NDUFC2-KCTD14, DTNA, FSAF1, ENSG00000280155, ZNF587B, ROBO4, IFNGR1, TMEM232,
HERC2P2, SDCBP2, UNC93B1, CCDC9B, SERPINA10, UGT2B11-AS1, MASP1, STK38L, CDK5, ILK, RBM3, FGF20, CCDC183, OVGP1, HAUS6, C5orf15, PPP1R21, AC079336.1, ADD1, MAOB, TOMM6, HTATSF1, SIK2, BTF3L4, ENSG00000282950,
LY6S-AS1, PIK3CA-DT, ENSG00000229906, MRPL2, AC100835.1, CHPF2, SNORD43, YTHDC2, VWA7, NAGPA-AS1, AL355303.1, ACKR2, LOC101927572, SYN1, MSH5-SAPCD1, RNU2-2, FST, ENSG00000283590, STMN1, MIR574, CCDC57, SPG21, LIN28B, UBA7, ZNF383,
CDPF1, AC100778.3, AC090844.2, GANC, NMB, RHOT1, AL589990.1, SERPINE1, OST4, LINC01276, ENSG00000274922, PHB1, RNF38, AC018521.2, INSR, AC005537.1, AC099343.2, ENOX2, ENSG00000233780, BMF, EPCIP-AS1, PTPN23, ODAPH, ZNF282, PGGT1B,
HAP1, GIMAP5, SF3B6, SRCIN1, Z99572.1, RPS18, LINC01128, ENSG00000278952, WASH2P, TAB2, TMEM184A, DNAJC14, SDHAF1, AC015849.4, ENSG00000169093, KIF9, BRD1, IQGAP2, KIAA0232, ENSG00000230952, GNL2, DEPDC5, FCHO1, TMX1, SLC39A9,
CERCAM, HTD2, NUDT2, ENSG00000225969, MCU, NPHP3-ACAD11, ZDHHC2, ENSG00000278998, SNX27, MLST8, LAMA4, RASIP1, ARG1, TMCC1, PHIP, VAPB, NR2F1, DBNL, PAQR4, SCARB1, RASGEF1C, CEP76, ABITRAM, RANBP3-DT, APTR,
LINC02889, FRRS1, CALR3, SLC51B, GTF3C2, ZNF526, STAT1, RPL32P3, TMEM161B-DT, MADD, TBC1D32, FKBP1B, ERN1, TRMU, RDH12, RNU6-170P, SAC3D1, DNAJB5-DT, GAS2, ENSG00000256377, ZNF594-DT, AC079305.1, ENSG00000255992, ENSG00000266501, SNORD121B,
NFIB, CADM2, RUSF1, ENSG00000279591, CHORDC1, ARHGEF1, WDR36, FAHD2A, RAB11FIP3, NUP93, S100A14, AP2B1, RPL26L1, SCAF1, ZNF420, ZNF34, AL356488.2, LYZ, AC254633.1, COG2, AC034102.3, ENSG00000196096, ATG16L1, ENSG00000224311, SPAG8,
FRS2, CCNB1IP1, ENSG00000213228, AL161937.1, TMEM69, PSME2P3, OPA3, EBLN3P, FAM53B, RBM41, KLF2-DT, ZNF19, ENSG00000224277, AC092941.2, RNU5A-8P, PRKCH, BASP1, AP001267.2, TICAM1, USPL1, SLC9D1, VTRNA1-3, ENSG00000270507, CCDC13-AS1, TMEM41A,
GPAT3, SIN3A, CLUL1, FGG, ENSG00000197536, PCMTD2, SRBD1, IGFALS, MAPK6, AL596094.1, NPR1, MRPL46, GABARAP, SEC14L1, PHLDA1, CCDC170, IWS1, NDUFAF5, MIEN1, TFB2M, AP1B1, UHRF2, CIT, TBCA, STAT5B,
GEMIN7, LINC02352, TTC4, CASP10, ADGRG3, GRIN1, NT5DC2, COX10-DT, TMEM167B, WDFY3-AS2, LOC124901355, RHCG, MAPK8IP2, ARPC1A, KLHDC8A, ZNF621, SAP30L, ENSG00000223473, RPL3, EFCAB11, TGFBR3, ABHD16A, ENSG00000245910, XBP1, REEP5,
ENSG00000244255, PLXNB1, RPL8, ENSG00000271576, CD163L1, STEAP1, ALG9, ING4, CRYM, TEX10, AFP, LIME1, FGB, SASS6, SSRP1, NBEAL2, DCLRE1C, ENTPD8, ENSG00000283196, PTCD1, GTF2E2, HAUS5, SLC35A3, MYORG, TOB1-AS1,
HOOK2, LINC01849, KBTBD11-OT1, ATP6V0A1, CDC42SE1, GLO1, CSTF1, PLAG1, ENSG00000269139, CINP, F13B, ENKUR, ENSG00000262141, DCAF11, DIABLO, TRIB1, KMT2D, P2RX7, PODXL2, GSTCD, AL807757.2, MAP3K7, QRSL1, SENP1, SARAF,
ENSG00000228437, CUTC, MROH1, ENSG00000272438, PCMTD1, PIGX, ITFG1, SLC25A36, ATRN, HIF1AN, TRIM47, RASAL2-AS1, ENSG00000262879, POU6F2, ITGA3, AMER3, SOAT1, HUS1, STIMATE-MUSTN1, FMR1-AS1, ATP5MG, FAM131A, TAS2R19, TUBB2B, RPF2,
CCT3, LINC02210, ATP6V1G2, SLC25A28, LINC01140, ZNF185, LOC105374308, TBC1D8, XXYLT1, BZW1-AS1, MESD, RBM23, ZMAT5, KLHL22, ASTE1, DSCR9, ARAP3, BCS1L, GALE, TECTA, PSME3, AMPD3, WASHC2A, CYP21A2, NUP42,
TEAD2, SF3B5, WDR26, ANXA10, TP53, BOLA1, ENSG00000255073, MIR4522, LDLR, NPY1R, PTPRH, SDHAF3, GPSM1, ENSG00000272663, SLC66A2, TANK, CDK13, ENSG00000272677, SNX19, KCNT1, VPS26A, PITPNA, ZNF695, IGF1R, NFIC,
MIR3181, KDM4B, LINC01748, KDM6A, UQCRFS1-DT, ENSG00000260057, KDM8, LOC100652758, AP001107.5, ENSG00000242136, CNOT6, ENSG00000248227, MYO9A, RPS4Y1, BLM, PRAME-AS, DNAAF11, TSSC4, ENSG00000236848, CCAR1, UBE2O, DPAGT1, CXCL2, ERV3-1, TRIM25,
SRSF5, SDHC, ENSG00000257883, TIMM9, CFAP157, ENSG00000283515, ISM1, ENSG00000202360, HSPD1, MRPS16, PIM1, GCHFR, CNOT2, AC009961.1, GBX2, LAMTOR2, RC3H1-DT, CPSF6, YLPM1, G6PC1, LINC01376, H4C16, YIPF4, KIF2A, SLC33A1,
RAD51, DAAM1, ZBTB17, TBXAS1, KCTD6, ENSG00000245750, IGDCC4, UBA1, CLN8-AS1, AC002511.1, ENSG00000228274, KIAA1143, ZBTB25, STK35, TK2, ENSG00000279901, ANKRD11, ZNF417, LIN52, TSNAX, BCL6, ENSG00000120709, SEL1L2, DNAJC7, NQO2-AS1,
PLEKHM1P1, CERS4, SLC41A3, TMCC3, ENSG00000271853, ZSCAN12, ADAM15, FABP1, APOB, FGD3, SHPK, RIOX1, CFDP1, AC245014.1, LHX6, STRIP1, U8, PHF12, SLC2A4, GSTK1, ID3, EEF1A1P45, SIRPA, ENSG00000217094, AL133551.1,
HECTD1, XYLB, ENSG00000266913, ENSG00000223791, TIGD1, SPAG16, CTSH, HK1, EP400P1, NAE1, LRCH3, CFAP418, PPM1H, PNLIPRP1, CFAP410, SMG1, CAMK1, C8B, CCDC117, ATP6V0CP3, SMAD5, CABLES1, LINC00485, QTGAL, PTP4A2,
NAB2, JPX, WDTC1, FARP1, CTNNBIP1, AC024581.1, PPP1CA, RNU7-70P, TAF1C, YAE1-DT, ENSG00000224467, CCDC163, SLC7A7, FBXL18, POLE, BCL2L14, RPL23AP21, MTCO3P47, TRAF3IP2-AS1, TNK2, GALNT18, MEF2C-AS1, ENSG00000224080, CST9, LINC02985,
ARMC7, GOLGA2, ZNF628, CUL4B, ACSS3, BCAR1, HS2ST1, UNC5B, HAS2, RPL18, STXBP2, IL6R, LINC01770, C22orf46P, SLC35B1, TFE3, FRRS1L, INKA2, CSRNP2, AL592402.1, ENSG00000236591, CHMP4B, CIDECP1, PDE11A, AL161938.1,
TEDC2, PPFIBP2, ETV5, ENSG00000261094, RAB6A, AC013549.3, ARL6IP5, NOXA1, GCLC, AC026691.1, INKA2-AS1, RAP2B, UBE2Q2P11, SULT6B1, CCDC77, AKAP7, GPSM3, LINC01968, TGFBR2, C6orf62, TUBB3, HNF4G, RPS15, ANKRD65, HAGH,
AL157400.5, SMYD4, SNORA60, CLDN14-AS1, AP002478.2, ZNF791, ZNF165, PINX1, ACTG1, MSLN, COL2A1, RRAS2, SYT17, HLF, NUAK2, ENSG00000004866, ZNF225-AS1, RFPL2, AL590867.1, SLC22A9, LCORL, PLAC9P1, SNHG8, ENSG00000214265, LINC01101,
UBE2V2, UBA52, SMU1, CWC27, METTL18, TRGV1, RNF157-AS1, PPP2R5C, PAIP2, UBA5, ADHFE1, KLHL41, SLC39A6, LOC100132857, ADAM11, ENSG00000204055, AJAP1, KLF4, SNRPG, NAA20, ENSG00000256030, DDX27, SLC27A4, TUBA1B, ABHD13,
OTUD7B, SPACA5, MRPS31P5, TBPL1, VANGL2, DDX51, GNAI2, ENSG00000260274, ENSG00000232874, BCYRN1, RACGAP1, LOC101928565, TMEM200A, SLC15A4, CSTF2, GSDMD, AKAP1, CRLS1, H3P3, ENSG00000267532, CSAD, TMEM14A, STARD10, MIR6081, SRSF3,
SMARCC2, AC026401.1, FAM193B, SMG1P3, ZNF112, COPS8-DT, ZPR1, CEP70, RFX4, ENSG00000251526, NUP214, ITGB2, ENSG00000256372, RPN1, RIPOR2, AC092431.1, KIAA0825, IGSF9, MALT1, ROGDI, RNU7-195P, ENSG00000256594, PRKACA, GPHRA, PEX10,
RHBG, SEC61A2, THOC5, TPH1, CGGBP1, ECI1, ENSG00000226987, LOC105372480, AC002310.2, NCK1, BAMBI, TMEM169, TMEM220, ENSG00000240216, B3GNT2, TGIF2, MAP3K11, ENSG00000260000, EGLN2, PDLIM4, AL355870.1, LOC101929698, CPEB2-DT, LINC02026, TEX261,
RHBDD1, DIXDC1, S100A4, ENSG00000115239, AC002310.4, DLGAP1-AS6, SMAP1, POLRMT, HOXC9, DACT3, IL6, RPL24, GMPPB, ZNHIT3, NDUFA10, TLR5, USP34, PSMC4, MMUT, ENSG00000260375, ACY1, ACSS1, RNVU1-27, ENSG00000271399, KCTD20,
ATPSCKMT, SRRM3, ZNF233, CLN5, METTL6, RN7SL45P, ALB, ENSG00000280671, TMEM182, PNPLA7, OPRM1, SDC2, SLC35F5, STAM2, MCOLN1, ENSG00000215878, AC124276.1, CRY2, RNA5SP111, FZD4, LINC00242, RELT, GLI1, CFAP58-DT, CCDC25,
RBMS1, TMEM263-DT, MIR378G, MATCAP2, MALSU1, ZSCAN5A-AS1, NELFE, ENSG00000242242, DEPP1, ZNF286A, CP, PGAP2, RNU6-728P, AC093732.1, PELI2, CENPH, PROS1, LOC101928893, AC078802.1, LINC02243, JARID2-AS1, LINC00609, CSNK1G1, NOLC1, IKZF4,
HERPUD2, CRTC1, CMC2, RPS20P29, FBXO22, ATP9B, SCN4A, CDCA2, DUSP10, PATJ, HSP90AA1, NGRN, AC016257.1, RCN1, DBF4, PRODH2, CEP104, THSD4, LACTB2-AS1, AC124067.4, PARN, NPC1, RMP64, TPH2, BFSP1,
WWC2-AS2, RPS6KA1, TOLLIP-DT, AL158152.2, ATP2C2, PIGN, KIF13B, AC110769.2, NABP1, LRRC2, ENSG00000250049, INSIG2, GOLGB1, SRRD, CCDC40, MRPS35, RPL22L1, AC015917.2, ZNF529-AS1, MBNL2, C21orf58, RTTN, PRIM2, NFIX, TRIM50,
VPS18, FRA10AC1, ENSG00000270673, NOL7, AC068831.6, ENSG00000255790, ACP2, CEBPB-AS1, MID1IP1, DNAJC12, MICU1, CKMT2-AS1, SP140L, RASL10B, ENSG00000269388, AC078846.1, ENSG00000258311, ENSG00000279221, PGBD5, ORC4, ITGB1, MGAT2, CD276, RNVU1-26, PCNX1,
PTRH2, LINC01767, ENSG00000278400, AFMID, ZC3H6, ENSG00000225138, DAPK1, DRAP1, AC103724.3, DNAJC25-GNG10, NT5DC3, FBH1, MAP1LC3B, ZNF783, WASHC4, YAF2, BPIFB1, PIWIL2, LINC00957, RRP36, ZNF410, NEURL1, WTAP, THBS1, LOC124904242,
SPART, MIR3912, FNBP4, ZNF594, PIGK, FBXO43, SUSD6, H4C12, SLC11A2, HAX1, ZNF180, ENSG00000182057, ENAH, ENSG00000229303, LRRD1, IPPK, ENSG00000215409, LINC01291, SNTG1, ENSG00000242154, LINC01635, LINC00261, TMC7, NIPA2, PSTK,
RNU2-63P, SCN2A, LOC124900399, KLHL27, TBC1D19, HMGB2, ENSG00000236527, CTIF, LOC124904072, ENSG00000261485, ENSG00000236153, ACOT6, ARFRP1, RASGRP2, PXT1, RNVU1-28, DOCK6, POGK, PABPC1, NEU1, ENSG00000257433, AK7, DDX11, SYNRG, KEAP1,
STOML2, TMEM132A, EIF1AY, KRTAP3-1, CDKAL1, RBM12B, TMEM256, PDZD7, HPS4, HECW2-AS1, TLE1, LRP1, CHDH, MIR210HG, ENSG00000233396, LOC124904917, IL4I1, FBXL8, PRRT1B, CEP112, ENSG00000219993, DIP2B, RAB35, CAVIN2, AC055717.2,
CHRNB4, LOC101928450, ZNF251, RPL27, UMAD1, UTRN, SFI1, AGK, CDCA4, VWA5A, NUDT9, NSMCE3, TAFA4, AC009812.1, SNRPA1, NF1, CALD1, FAM162A, ENSG00000258620, SNORD45C, BARX2, PAX6, GPR17, ZFPM1, ZNF223,
ZNF444, ACOT9, NUP35, ZNF629, ECRG4, NUDT16-DT, TMEM268, ZCCHC9, SNX29, MAB21L3, CFAP69, ENSG00000258325, RASGRF1, ENSG00000281162, PSMD12, CLDN4, RBMS2, AGMO, MYADM, BET1, LOC100996437, PPP4R1, DDX55, ENSG00000222024, ZSCAN29,
MITF, ENSG00000223935, ZNF688, PDZD9, NHLRC1, JAGN1, PEAK1, IER5L, CPSF4L, AKR1C2, C1D, LINC01484, SIKE1, ENSG00000273269, DHRS7B, JAK3, CATSPERD, APP, MCF2L2, E2F6, TRIM46, AL353622.2, PLEKHB1, PIP4P1, ENSG00000275634,
AIG1, EIF1, MVK, CDKN2C, MYL6B, PRKCZ, SFXN4P1, CHCHD5, CD63, MOB4, ENSG00000228917, ATP13A2, NPEPPS, DAG1, MATK, ZFYVE26, TMT1B, CYP2D6, ENSG00000262728, GPS2, LOC124905119, CC2D1B, SPATA24, OSBPL9, DOHH,
NPHP1, ANKS3, INSL6, ENSG00000271430, ENSG00000260729, ZNF432, PSMD1, NDUFA11, PCGF1, BCL7C, ZCCHC7, KNG1, IFIT5, LINC01876, COQ2, HNRNPU, COMMD4, CARD8, TTR, NELFB, NME6, PAXBP1, PLEKHM1, IRF2BP1, BORCS7,
NOL10, C17orf75, EPOR, NMBR, ENSG00000229498, EME1, CFAP20, NSMCE4A, AMH, PDLIM1, EVA1A-AS, DGCR8, SULT2B1, RBBP5, MGAT1, ENSG00000265815, ENSG00000226242, ZSCAN25, ADH5, ACP3, ENSG00000266302, TSPAN33, CLPB, GRM2, POT1,
PHF1, TTTY14, UGDH, LINC02499, PPFIA3, LGALS1, HNRNPF, THAP1, KLHL12, GBX2-AS1, H6PD, NCOA4, SETDB1, STOML1, EHHADH, ENSG00000273015, HGSNAT, NIPBL, RPS13, RPS10P13, ZNF778, MCCC1, WDR35-DT, KLHL20, PCDH9,
AP5S1, HSPE1, CPQ, AMFR, GLYCTK, RNU6-992P, MIR4637, RNF146, TNFAIP1, ABCC6, ENSG00000141979, ING3, PCNX4, SINHCAF, MYO15B, AL731577.2, ADAMTS7P4, SLC39A4, KIF25, STX18-AS1, PRR5, CMC1, ZNF16, ARHGAP1, AOC2,
RILP, FBXO45, BIN1, PSMB6, CSTF3, ANAPC11, ICAM1, YTHDC1, ZFR, RNVU1-31, AP003064.1, CPSF2, RBX1, ZNF696, MIEF1, EMC7, ABCA9-AS1, NPHP3-AS1, AC087612.1, EOLA1-DT, MKRN2, AC011450.1, RUVBL1, AMN1, IL17B,
OCEL1, RBM19, AC017104.3, APTX, SH2B1, HDAC7, GTF2I, NOSIP, RPIA, DLST, TTLL12, ARSA, STAG3L3, PDIK1L, PIKFYVE, ENSG00000248406, CDK12, ENSG00000257767, PPCDC, KLLN, APOBEC3C, GALT, ATF6, ORM2, KBTBD2,
IL5, ALG14, CALB1, SCP2, SPRYD7, PUS1, LYAR, TIPIN, KCTD15, SLX4, ENSG00000273270, IL34, ENSG00000277524, TBC1D17, HOXA4, MAP2, FEM1C, CNST, A1CF, LOC107984851, SLC25A12, AC092944.1, BUB1B, ENSG00000223799, NT5DC4,
MIR375, RNU6-323P, MIR1273C, ENSG00000269637, FAM20C, TMEM267, ENSG00000198211, ATOH8, ERLIN1, ENSG00000151327, SYT1, RPL38, PTPRU, TRAK1, RPL31P24, AC100778.1, SLC13A5, ENSG00000206417, ITK, ZNF266, SLC37A2, AC015813.1, CEP170, ENSG00000238085, ATP2A2,
APP-DT, LINC02453, JOSD2, DUSP9, DAB2IP, OSER1, BROX, AL513211.1, CDK5RAP3, FNDC4, TIMM23, MVB12B, ENSG00000225506, CCDC122, HAGHL, EMP2, INMT, ZNF148, RNFT2, PAQR8, CLASP2, ENSG00000269921, PYROXD2, POLR1C, ENSG00000259215,
ERBB2, ASGR2, SLC39A13, DRAM2, CREB3, TRMT10C, HOGA1, AC118754.2, SYNJ2BP-COX16, SNRPA, ENSG00000243243, SLC25A3, TGFBI, ID2-AS1, ESAM-AS1, ADAMTSL5, UTS2B, NUPR1, PEBP1, ZNF593, MKS1, CAPN7, LOC100128362, ZNF843, B3GALT9,
LINC01426, MLF2, HCG20, YES1, CPD, C5orf34, NSD2, CEP55, DPY19L4, NBPF11, LOC124906195, ENSG00000188459, LSM5, USP2-AS1, SELENOF, SMG7, MIDEAS, ACER2, AL732314.6, TRAPPC9, ZNF385A, ENSG00000261423, KIFC3, RUFY2, ANKRD42,
HHATL-AS1, RHOBTB3, CENPS-CORT, ZBED8L, ENSG00000228750, FGA, LINC01843, HSPA1A, AC022511.1, LAMP3, FAM107B, BCL2L11, SSR3, ENSG00000273259, AC087239.1, SMAD4, FRG1BP, ACD, LNCATV, KANK1, SNX13, MIR4466, IMPA1, SRC, ENSG00000239969,
ZNF786, ENSG00000256164, B4GAT1-DT, AC012291.2, DPY19L1, ENSG00000238166, BORA, ZMAT1, SLC12A8, SCARNA16, PCM1, TGILR, DDC, RTN4, GLYATL1, DPYSL4, APOA5, COMMD9, TSN, ZNF283, RBM5, GLP2R, PCGF5, SH3YL1, TOB1,
SNX17, APOH, RIPOR1, PLIN3, ENSG00000276116, ENSG00000272524, INPP5B, TMEM198B, TMEM63A, AL133215.1, CENPK, PDCD7, ZAP70, MYCBP2-AS1, PRR15L, CELF1, MYLIP, SPATS2L, BUB3, TIMP2, GOT2, G3BP1, TOP1MT, CCT6A, CASD1,
HIP1, CHILL1, UBE2G1, ADCY6, ENSG00000204121, RCC2, CDC16, LOC105369728, GSPT1, ECD, PDSS1, ALG5, ENSG00000271099, THYN1, MRPL36, IST1, ENSG00000260782, AC134312.6, ENSG00000233460, AGRN, GIPC1, CEP295, BLTP2, POC5, HIRA,
NPC1L1, AP2S1, GGCT, AGAP1, LTBP1, EIF3F, SERPINA12, EIF2S3, SRP72P1, PBK, GATAD2A, AASS, CIP2A, ELP5, DDR1, AP001267.1, RNU6-433P, ARF6, SLC19A2, ATP6V1B1, SAXO1, MCM8-AS1, ZKSCAN1, PARP1, VCPKMT,
NHERF2, AC002064.2, DPCD, ST6GALNAC4, YWHAEP7, HMGN4, MIR3180-5, DQX1, PLEKHM3, RPL41, ZDHHC16, CCN5, BMS1P4-AGAP5, CTSL, SMIM1, TBCCD1, ENSG00000256925, ZNF668, MSTO1, SOX2-OT, MAMSTR, HID1, LOC124903031, SEPTIN12, MAGI2-AS3,
SPHK1, BZW1, C5, TMEM43, LINC02671, MGC16275, EHMT1, RBM17, TDRP, IER5, AP3S1, PPT2-EGFL8, SPIN4, USP20, ABCA4, KAT6A, ENSG00000267751, RNA5SP146, RNGTT, NDUFS3, SMPD4, NOP10, PPFIA4, ZNF23, FKBP2,
RPL36A, PLXND1, TXNDC15, LEAP2, PHOSPHO1, ZBTB10, DNPEP-AS1, NIPAL2, AZGP1, DGKD, ALKBH6, PSMB3, SVIP, PHLDA3, RN7SL832P, AC016405.2, NDUFAF6, EPS8L2, GLYATL1-AS1, ARPC5, RBSN, ZNF781, UBE2K, ENSG00000267340, GARRE1,
SEMA6A, ENSG00000232212, LINC-PINT, EIF3M, AQR, LMAN1L, TJP3, FCGRT, STX16-NPEPL1, AP003396.3, HEY2, H1-0, CYP4F3, SSTR5-AS1, ACVR2B, SGO2, CCDC159, ZFP91, SMIM35, DHRS1, ENSG00000280367, COX6B2, RMDN1, URB2, EPS8,
DNAJB11, AC145285.2, GPR35, MSL2, SLC2A13, TSNAX-DT, ENSG00000259867, ENSG00000254929, FAM228A, FZD3, SMG7-AS1, ENSG00000249069, DCHS2, LINC00680, USP40, SMARCAD1-DT, TMEM18, DYNC2I1, ENSG00000223349, SLC7A11, NDUFS4, PFDN6, COQ5, TMED2, RFFL,
FBXO25, PEAK3, JAML, BMS1P4, EIF4E2, LINC02331, ZNF331, EARS2, A2M, ERI1, ZNF140, CASTOR3P, AGT, UTP11, NLRC4, ENSG00000275103, C19orf44, UBE2Q2P7, BLOC1S5-TXNDC5, DCTN3, ENSG00000235494, RNF19B, GSTM4, RAPGEF6, NR4A1,
AC096920.1, KMT5C, AC027601.3, FAM3B, CDKL4, ST7L, DRG2, STIM2-AS1, RAB37, PDPK1, ENSG00000249540, MTFR2, CLN8, PDXDC1, ARMCX5-GPRASP2, ZNF333, PLAAT5, USP36, TOMM22, SAMD4A, LINC01586, AC116036.2, FOXP2, ELOVL6, NECTIN3,
YDJC, AC147067.1, ITIH3, TFF1, NPLOC4, SLMAP, GVQW3, RALBP1, SV2B, STIMATE, RNF111, AC011462.2, CACNA1D, MON2-AS1, UGDH-AS1, PSMD14-DT, LEF1, ENSG00000258897, PRRT2, DVL1, ESF1, AKAP9, LINC01322, SUN1, NSG2,
ENSG00000218363, KLF3, AC063962.1, UQCR10, NSD3, QPCT, HPN, ZNF655, RPP14, TBC1D16, SORBS3, CHN2, UEVLD, CYP4A11, DLC1, IRS1, LGI4, ENSG00000278965, AL162274.1, CRYBA2, KRT7-AS, ZNF232-AS1, SCN4B, CDH13-AS2, UBE3C,
DOC2A, CPB2, PEX1, CXXC5-AS1, TMEM245, POU6F1, DFFB, ENSG00000272556, RPS15A, RNVU1-14, AL139120.1, GUSBP1, TAFA2, ATMIN, RPL31, SLC5A2, TMEM98, WDR20, EOLA2, MIER1, ENSG00000259474, CCPG1, VPS36, SLC19A3, CLDN23,
HAUS8, AL513165.1, TFAM, DSEL-AS1, KRT18P67, ENSG00000272459, CCDC51, MDK, ARHGAP26, VPS41, MBIP, TTLL11, RNU4-2, AC010327.5, NDST1, COX11, DCBLD2, ENSG00000280334, ENSG00000279742, ANGEL1, ATP6V0E1, ENSG00000233627, KLHL21, ENSG00000261349, PTMS,
SLC25A16, ENSG00000254275, MRAS, TARS2, CFAP90, EVA1B, RIBC2, EIF2B4, ATG12, LIG4, CTU1, AL359182.1, ENSG00000277072, ENSG00000219653, ENSG00000249112, NUP50, TMPRSS4, PLEKHB2, RORC, TMEM191C, TRIM24, ENSG00000270299, KLHL28, CCNP, ESPL1,
ZNF775, MED26, SPART-AS1, RPS24, SCAMP1, CYB5D1, ENSG00000282836, RNU6ATAC, EPHA1, IRF2, DDIT4, UBXN6, RWDD3-DT, LARP4B, HMGN1, TBC1D22B, MRPL38, OGFR, ACTL6B, CDKL3, CFAP126, SAFB2, NKAIN1, ENTREP3, ENOSF1,
RPS2, UBE3A, TBL1X, SHPRH, AC008440.3, AC245014.3, VWCE, ENSG00000258924, UBL7-DT, MYBPC1, ENSG00000278487, ENSG00000272647, DENR, SNORD34, ENSG00000275688, ARHGEF2, DRC2, ST6GAL1, SCG2, BIRC5, MAN2C1, SNHG11, AL136141.1, MTUS1, GGH,
SUGT1P3, GTF3C6, MIR132, TULP4, RIOK1, CNGA1, LOC105372705, ENSG00000275406, CDKN2AIP, ZNF280C, ENSG00000159216, ADGRF3, OVOL1, TRAPPC13, HMGCR, ENSG00000203546, ASH1L, NELFCD, FOXA2, AFF1, PUM3, FLACC1, GPR37L1, ZFP2, HEXA-AS1,
TRAPPC8, THRA, MACROH2A1, ZSCAN30, AC021016.3, ENSG00000280893, ZNF658, ENSG00000272721, AP002360.2, ENSG00000278953, AC242426.2, MARCHF7, ZNF778-DT, KLHDC10, LYPD5, EIF2S1, MRPL9, CNTROB, PTGER1, RGMB-AS1, ENSG00000265758, NOL9, TDRD10, IFFO1, PITX1-AS1,
TTC7A, SCLT1, POLD1, TSPAN8, AOC4P, DENND4A, DUSP5, EIF5B, LINC01558, MACROD1, AL135902.2, SIDT2, TRIP4, LINC00240, MST1L, ENSG00000253771, PIAS2, ABCC6P1, KNSTRN, MIR3189, ECSIT, ENSG00000186301, CHST8, ZNF512B, CXCL17,
CLASP1, ENSG00000279650, AC005229.4, CCNJL, RPL21P42, CCDC88C, ASB9, OTUD1, HEY2-AS1, LIPT1, PDCD6IP, PREP, SORT1, SAMD4B, KRT18, ZNF250, ITGAE, RNU6-1106P, TRIP10, AL078587.1, ENSG00000258591, AC068389.2, MIR193BHG, ENSG00000258404, AGBL5,
ACADSB, PGBD4, ZNF26, SART1, LMNB1, RIF1, MICB, RNU1-1, MBD1, CPEB2, TEFM, SNORD49A, EPS15-AS1, GPAM, POMT2, SH3KBP1, KLC2, RIGI, SMARCA1, ENSG00000254854, SNORA24, DTL, CATSPERG, C3, SLC6A14,
LOC124904686, FLNA, DHRS12, USP15, KRTAP12-3, ENSG00000280139, CDYL, MASTL, PIGW, MAML3, ENSG00000237854, AC005921.2, C17orf113, EVI5L, SEPTIN5, TIMM22, FBXO21, AC008738.6, BCLAF1, POLR1HASP, LONRF1, ENSG00000224093, C4orf36, SUMO1, ENSG00000264545,
CTSD, SLC4A2, MVP, MAPK8IP3, ELP1, PSAT1, KRTAP5-7, LOC124905134, PVT1, DCAF17, ZNF529, SNRPE, MBNL3, PARK7, WDR53, DDX11L2, PLGRKT, ATG16L2, AC093904.1, ABLIM2, KCTD3, PSD2-AS1, RPL36A-HNRNPH2, ZFYVE9, MSX1,
AC002470.1, CDC37L1, ORC1, NUCLEOLIN, AC078880.1, C1QBP, DNAJB6, ENSG00000224786, SCNN1G, SNU13, FDFT1, GXYLT1, WDR48, METTL26, TBC1D14, SAE1, U2SURP-AS1, ANGPTL1, RFX2, SRP72P2, SGO1, TBC1D31, ZC3H3, PHKG2, IFT20,
ARHGAP11A, ENSG00000245552, CFAP58, ENSG00000245526, BAHCC1, PPP1R9A, FAAP24, ACIN1, SNHG10, ATG7, SOCS4, ENSG00000228624, DIDO1, OTUD3, ENSG00000280302, ITGAL, SARM1, ZNF224, MORN1, KLC4, AHCYL1, LOC101929270, LOC100996660, CCDC102B, ENSG00000262481,
AL354892.2, PPP1R8, FBXO42, BDH1, CEP131, EBNA1BP2, RUSC2, ACTMAP, STOM, CCDC149, SDCBP, ZKSCAN4, SEPTIN7P13, ENSG00000279491, AC005280.1, OAT, VMAC, ENSG00000244480, AC002384.1, AC145124.1, MLH3, FKBP15, LAMC1, ENSG00000277782, PPARGC1A,
SLC30A6-DT, ZBTB21, SMIM14, SCML1, ENSG00000281126, WDR83, NR3C1, THOC2, SHF, SAR1B, FANK1, WIZ, PLAC8, PRKCE, MRPL27, ULK4, SMPD3, BIRC2, ENSG00000256100, GTF2H5, CORO7-PAM16, GCSH, ADNP, ZNF610, NDEL1,
UGGT1, EDA2R, ENSG00000251675, PHB2, LOC124902769, SREK1IP1, MIXL1, TNFRSF10B, HADHA, RFXANK, CCNH, ZNF3, GLUD1, HRCT1, TGDS, KIZ, ENSG00000257808, AFAP1, KRABD2, IFI6, LTA4H, AC034232.2, ZNF579, PSMC1, HELQ,
HOXA5, ZNF572, MCM8, AURKB, C19orf53, MED22, PSMC3IP, MTUS1-DT, ENSG00000139323, ZNF552, ZC3H11A, ZC3H4, CAAP1, PDHB, CCDC137, JOSD1, ZNF443, CAPZA1, MAPK6-DT, KIAA0586, KRT7, ENSG00000174840, UPF3A, BICRA-AS2, MZT2B,
UVRAG, RNVU1-24, FLJ13224, USP43, CCDC86, ZNF460, PKDCC, YWHAE, MAD1L1, RBPMS-AS1, RPL34P1, CISTR, MPHOSPH10, HMBOX1, THAP2, KAT6B, ENSG00000229365, BSCL2, PGAM1, SLF2, ADGRE3, LINC01275, GP2, TRIM36, IGLV1-51,
USF2, AC139530.1, KANSL1, ZBED6, SCAMP5, SPHK2, RPS7, DOT1L, NOP9, BRD9, AC007663.4, ZNF155, DCXR-DT, MITD1, FBF1, WDR7, PI4K2A, LINC02532, TRIM44, AC008763.1, ATAD2B, SAXO5, CST5, NPRL3, CEACAM1,
RBM4B, NAPA, CFLAR, SYS1-DBNDD2, PI4KAP2, NEK4, MIR22HG, STX1A, RNY3, AC012358.3, RSPH14, DBF4B, ENSG00000280233, PARP4, MAGI1-IT1, KHDRBS1, F10, MISP3, TEX38, PRR14, TAMM41, ENSG00000255182, CD109, KCNK12, ARID1A,
CRIM1, SMAD3-AS1, MRPS15, TM4SF19-AS1, PTEN, AL451137.2, AC020922.4, ENSG00000229776, DBI, ENSG00000227014, NUP205, TTC33, CDIPTOSP, DMKN, LINC02473, BCL11B, TMEM170A, SIRT2, AL023693.1, PLCH1, PLXNA2, SEC22B, FDX2, HPF1, MIR3178,
LIPE, ANKS4B, RPS27, ATP6V1C1, EVA1A, TOR2A, SCAF11, DDX1, CANX, MNMIP1, MCM4, DGAT2-DT, PTK2, AC139149.1, AC040914.1, ATP6V0D1-DT, BAP1, MTMR2, MIR4664, DDX11L5, LINC00908, CCDC30, EXPH5, SWAP70, SORD2P,
CHD8, DAGLA, ENSG00000275395, LOC105375070, AC020978.4, TMBIM6, LMBRD1, ALPK2, ENSG00000172014, METTL13, SAT1-DT, MIR7-3, LOC124904695, RUSF1-DT, ENSG00000231188, RPL23AP82, TMX3, ENSG00000158169, TBC1D15, RNY4P10, LTV1, CFAP61, SYNJ2BP, CGRRF1, PSMF1,
FIGNL1, ENSG00000277413, TP53INP2, AL132857.1, NCOR1, FAN1, TMEM115, EIF4BP8, NUDCD2, PIGZ, CCDC162P, EXTL3, SEH1L, BCL9L, AP1G1, MIPOL1, THAP4, ENSG00000228293, TRMT13, SAA4, CA5A, LINC01271, DDX42, CYP3A51P, ZDHHC11
